Phenotype: decreased protein localization to chromatin at protein coding gene
Species: Schizosaccharomyces pombe
Database: PomBase single-locus phenotype annotations
Description: A cell phenotype observed in the vegetative growth phase of the life cycle in which the localization of a protein to chromatin at one or more protein-coding genes is decreased.
Identifier: FYPO:0008249
Parent terms: is a decreased protein localization to chromatin during vegetative growth
Child terms with annotated genes: decreased histone H2B localization to chromatin at protein coding gene (1); abolished protein localization to chromatin at MCB promoters (3)

Genes whose perturbation gives this phenotype (6):
- cbf11 (DNA-binding transcription factor, CBF1/Su(H)/LAG-1 family Cbf11): cbf11delta (deletion, Chromatin immunoprecipitation experiment) PMID:39652606
- cbf12 (DNA-binding transcription factor, CBF1/Su(H)/LAG-1 family Cbf12): cbf12(DBM) (amino_acid_mutation, Not assayed or wild type, Chromatin immunoprecipitation experiment) PMID:38482739
- cbp1 (ARS-binding protein Cbp1): cbp1delta (deletion, Chromatin immunoprecipitation experiment) PMID:22042869
- mga2 (IPT/TIG ankyrin repeat-containing transcription regulator): mga2delta (deletion, Chromatin immunoprecipitation experiment) PMID:39652606
- set1 (histone H3-K4 methyltransferase Set1): set1-RRM1delta (fusion_or_chimera, Knockdown, Chromatin immunoprecipitation experiment) PMID:25356590; set1-nSETdelta (fusion_or_chimera, Knockdown, Chromatin immunoprecipitation experiment) PMID:25356590
- sfh1 (RSC complex subunit Sfh1): sfh1-13 (amino_acid_mutation, Not assayed or wild type, Chromatin immunoprecipitation experiment) PMID:30155942

Further genes annotated to more specific terms (4):
rep2, res2, spt16, tra1
